Organism: Homo sapiens
Source: Enrichr library Rummagene signatures
Set type: gene sets mined from supplementary tables of open-access papers
Resource: https://rummagene.com/

Labelled down (64):
- ACOT1 (acyl-CoA thioesterase 1)
- ACOT2 (acyl-CoA thioesterase 2)
- ADI1 (acireductone dioxygenase 1)
- ADIPOR2 (adiponectin receptor 2)
- AKR1B1 (aldo-keto reductase family 1 member B)
- ANAPC13 (anaphase promoting complex subunit 13)
- ARPC1B (actin related protein 2/3 complex subunit 1B)
- CD74 (CD74 molecule)
- DNAJB6 (DnaJ heat shock protein family (Hsp40) member B6)
- ECI1 (enoyl-CoA delta isomerase 1)
- ECSIT (ECSIT signaling integrator)
- EIF4H (eukaryotic translation initiation factor 4H)
- EPHX1 (epoxide hydrolase 1)
- ETFB (electron transfer flavoprotein subunit beta)
- FH (fumarate hydratase)
- GADD45B (growth arrest and DNA damage inducible beta)
- GTF2A2 (general transcription factor IIA subunit 2)
- HADHB (hydroxyacyl-CoA dehydrogenase trifunctional multienzyme complex subunit beta)
- HLA-DQA1 (major histocompatibility complex, class II, DQ alpha 1)
- HLA-DQA2 (major histocompatibility complex, class II, DQ alpha 2)
- HSPB2 (heat shock protein family B (small) member 2)
- HSPB7 (heat shock protein family B (small) member 7)
- LSM6 (LSM6 homolog, U6 small nuclear RNA and mRNA degradation associated)
- LY6E (lymphocyte antigen 6 family member E)
- MAP1LC3A (microtubule associated protein 1 light chain 3 alpha)
- MLF1 (myeloid leukemia factor 1)
- MLYCD (malonyl-CoA decarboxylase)
- MRPL32 (mitochondrial ribosomal protein L32)
- MTARC2 (mitochondrial amidoxime reducing component 2)
- MYOM1 (myomesin 1)
- NDRG2 (NDRG family member 2)
- NDUFA10 (NADH:ubiquinone oxidoreductase subunit A10)
- NDUFA5 (NADH:ubiquinone oxidoreductase subunit A5)
- NDUFAB1 (NADH:ubiquinone oxidoreductase subunit AB1)
- NDUFB7 (NADH:ubiquinone oxidoreductase subunit B7)
- NDUFC2 (NADH:ubiquinone oxidoreductase subunit C2)
- NDUFC2-KCTD14 (NDUFC2-KCTD14 readthrough)
- NDUFS1 (NADH:ubiquinone oxidoreductase core subunit S1)
- NDUFS4 (NADH:ubiquinone oxidoreductase subunit S4)
- NDUFS8 (NADH:ubiquinone oxidoreductase core subunit S8)
- NNT (nicotinamide nucleotide transhydrogenase)
- OGDH (oxoglutarate dehydrogenase)
- PABPC4 (poly(A) binding protein cytoplasmic 4)
- PDHB (pyruvate dehydrogenase E1 subunit beta)
- PDLIM7 (PDZ and LIM domain 7)
- PECR (peroxisomal trans-2-enoyl-CoA reductase)
- PER1 (period circadian regulator 1)
- PHB2 (prohibitin 2)
- PINK1 (PTEN induced kinase 1)
- PSMA2 (proteasome 20S subunit alpha 2)
- PSMD8 (proteasome 26S subunit, non-ATPase 8)
- PTGR3 (prostaglandin reductase 3)
- RILP (Rab interacting lysosomal protein)
- SLC25A12 (solute carrier family 25 member 12)
- SNF8 (SNF8 subunit of ESCRT-II)
- SRSF2 (serine and arginine rich splicing factor 2)
- TAP1 (transporter 1, ATP binding cassette subfamily B member)
- TERF2IP (TERF2 interacting protein)
- TGFBI (transforming growth factor beta induced)
- TLE5 (TLE family member 5, transcriptional modulator)
- UBA3 (ubiquitin like modifier activating enzyme 3)
- UQCRFS1 (ubiquinol-cytochrome c reductase, Rieske iron-sulfur polypeptide 1)
- UQCRFS1P1 (ubiquinol-cytochrome c reductase, Rieske iron-sulfur polypeptide 1 pseudogene 1)
- VDAC1 (voltage dependent anion channel 1)

Set: PMC3102668-pone.0019774.s020.xls-LT8 Vs LT7-down Regulation-Human Gene
Study: PMC3102668
